ZNF570 (zinc finger protein 570)
Homo sapiens, ChIP-Atlas target genes

Method: ChIP-seq peaks within 1 kb of the transcription start site, averaged over public experiments; at most 1,000 genes are listed

Genes ranked by mean peak score (298):
NPAS4, XKR7, IQSEC3, MTRNR2L2, CELSR3, L1CAM, HTR5A, CPLX2, MTRNR2L8, GLRA1, RAB37, EPHA10, RANBP3, CHGB, SCRT1, KLF11, ANKRD36, NTSR2, HPCA, LHFPL5, BARHL1, HMGA1, PCNA, ANKRD36C, GCFC2,
PTPRS, LEMD3, KDM3A, RFC1, SNAP25, VRK2, RMND5A, BCL7B, EVI5, SLC39A3, LCLAT1, HEATR5A, ZFYVE27, HEMK2, SLC7A6OS, PRMT7, HECTD1, EXD1, CHP1, WDR36, PMS2, AIMP2, H4C12, GDAP1L1, RBM28,
KATNA1, PIK3R3, EPM2A, CDIP1, UBE2Q1, PET117, KAT14, USP14, E2F6, WDR74, MAPK8IP2, ATIC, CEP295, ARFGAP3, NSFL1C, SCAMP5, TIGD1, EIF4E2, CCDC92B, KCNK12, CYB5R4, TINF2, STK25, CNTRL, C5,
TMEM106B, RRP15, SNRPB2, ANK1, ZSCAN30, ODC1, CKLF-CMTM1, CKLF, CMTR2, TRIM44, POLE4, SLC25A10, SCRT2, ENOSF1, SRSF6, FOXRED2, WASHC2C, GTF3C3, TMEM181, FANCL, TOB2, SLC12A5, SAYSD1, PRKDC, MCM4,
SRRM3, BICDL1, HDAC4, PHF3, MRPL3, RSPH3, RNF130, CHGA, SEH1L, TRIM8, OGDHL, DIMT1, NPRL2, CYB561D2, TASOR, HHIPL1, HDAC2, CCDC85C, BMS1, SNRPB, VGF, MED23, CDCA7, ATP5F1E, PAQR7,
THNSL1, ZBTB35, HSPE1-MOB4, HSPE1, HSPD1, EBAG9, TPRKB, NEURL2, CTSA, ZNF341, DNAJC6, CHRNB2, ZC3H6, MARCHF4, SMG8, H4C15, H4C14, PMVK, HLTF, LUC7L, CERS6, PSMD3, MFF, TBC1D13, CCDC83,
ZNF292, SLC25A21, MIPOL1, ANP32E, TACO1, DNAJC11, DHRS4L2, SVOP, HBQ1, ENO1, RABGGTA, DTD2, NDUFAF5, MIS18BP1, FBXL17, ESF1, RAMAC, FAM227B, DTWD1, PRMT5, COPS7A, SCGN, PLEKHM3, H4C3, RNF227,
RPL31, MRPL21, IGHMBP2, TM9SF1, NPPB, TEX14, TCAIM, RAD51C, LACC1, KANSL3, CCNL1, CCDC122, SLC24A1, RSL1D1, INTS14, RBM45, SLBP, NT5C, NRL, DCAF11, CCDC43, TTI1, TRDMT1, RPRD1B, SRP19,
AIP, NHLRC1, DNAH14, RBL1, POGK, NOL7, DBP, ZNF628, PGRMC2, MRPS5, H4C11, GINS1, STEAP1, MLXIP, GCA, EFCAB13, SNAI1, HUS1, WDR48, SCN11A, KAT5, NUBP1, IPO4, FERMT1, TTC28,
THUMPD2, RDH14, POLR2J3, NOP14, GRK4, DDX5, TMA16, NANP, H4C2, TRAPPC6B, PCMTD2, GTF2H2C_2, GTF2H2, PALB2, KCTD5, DCTN5, POLR3E, MED31, C17orf100, ACTR3, TCIRG1, IKZF3, RPS15A, GNE, ANKAR,
PYCR1, PM20D2, HEATR3, PSMD14, CTNNB1, SLC36A4, LDHA, ACAD9, VPS29, RAD9B, LRRC58, CACYBP, ZNF337, MTMR2, DHRS4, TMEM242, STAT1, RMDN1, H1-4, TMEM186, STAT3, PMM2, MARCHF7, ADI1, STX16,
SF3A2, PLEKHJ1, URGCP, UBE2D4, MFAP3, TSLIG3B, FAM114A2, FUS, DIABLO, DHX40, AGPS, SLC35A3, METTL3, TCFL5, YTHDF1, IST1, SNRNP25, POLR3K, MAVS, KIF27, PPT2, FUCA2, ARHGDIA
